skeletal muscle fiber development
Homo sapiens, Harmonizome dataset GO Biological Process Annotations 2025

The process whose specific outcome is the progression of the skeletal muscle fiber over time, from its formation to the mature structure. Muscle fibers are formed by the maturation of myotubes. They can be classed as slow, intermediate/fast or fast. (Gene Ontology, GO_0048741)

Link: http://amigo.geneontology.org/amigo/term/GO:0048741
Set type: biological process
Association: gene-biological process associations from curated gene annotations
Measurement: association by literature curation

Genes (12):
ACTA1 ANHX CAV2 KLHL40 LMOD3 MYORG PPP3CA PPP3CB RYR1 SELENON SIX1 SKI
